NIFEDIPINE
Homo sapiens, Enrichr library DGIdb Drug Targets 2024

Set type: protein targets of a drug or compound
Resource: https://dgidb.org/

Genes (48):
ATXN2 RORC CYP3A5 CYP2C9 CBX1 CACNA1S CACNA2D1 RGS4 CACNA1D GFAP GMNN HSD17B10 EHMT2 GRP DRD1 KDM4E NTS CYP3A4 CYP2D6 CCND1 NFKB1 SOAT1 CACNA1B NFE2L2 MAPK1
VDR CAMK2B MAPT NR1I2 CACNA1F CYP2C19 ELANE APBA1 ATAD5 NOS1AP BAZ2B ADRA1A ALDH1A1 MPHOSPH8 CYP1A2 HSPA4 CACNA1C NR3C1 HPGD MMP9 HIF1A AR MYO9B
